KCNA1 (Homo sapiens): relations recorded in MSigDB transcription factor motif sets

KCNA1 has its expression controlled by CEBPG; CRX; CUX1; E2F1; EGR4; FOXF2; FOXO1; FOXO4; GTF3A; NFE2L1; PAX4; RFX1; RREB1; SMAD1; SP1; SRF; SRY; ZEB1; ZIC1; ZIC2.